# proplasmatocyte

Organism: Drosophila melanogaster
Source: Alliance of Genome Resources curated wild-type expression

An immature plasmatocyte.

Genes expressed here (1):
- l(3)mbn (lethal (3) malignant blood neoplasm): (larval stage, RNA in situ) PMID:8174791

Identifier: FBbt:00005249
Parent terms: is a prohemocyte
